# intermicrovillar adhesion

Organism: Sus scrofa
Source: Gene Ontology annotations
Aspect: biological process
Evidence codes: IEA electronic annotation

The cell-cell adhesion process by which adjacent microvilli attach to each other through Ca(2+)-dependent adhesion links made of protocadherin-24 and mucin-like protocadherin.

Genes annotated directly (1):
- CDHR5 (cadherin related family member 5): involved in, IEA

Identifier: GO:0090675
Parent terms: is a homotypic cell-cell adhesion; part of brush border assembly
